PMC11274091__F3
Homo sapiens, Harmonizome dataset PFOCR Pathway Figure Associations 2024

Interrelationship of major pathways and coexisting inflammatory mediators between oxidative stress and inflammatory process in excisional skin wound healing (Pathway Figure Optical Character Recognition, )

Study: PMC11274091
Link: https://pfocr.wikipathways.org/figures/PMC11274091__F3.html
Set type: pathway
Association: protein-pathway associations extracted from figures in published literature
Measurement: association by literature curation

Genes (9):
IL10, MPO, NLRP3, REL, CAT, LPO, CRP, MT-CO2, IL6
